Organism: Homo sapiens
Source: Probes & Drugs

Targets (6):
- CSNK2A1 (casein kinase 2 alpha 1): biochemical pActivity 6.54
- CSNK2B (casein kinase 2 beta): biochemical pActivity 6.54
- CSNK2A3 (casein kinase 2 alpha 3): biochemical pActivity 6.54
- MAPT (microtubule associated protein tau): biochemical pActivity 6.05
- TP53 (tumor protein p53): biochemical pActivity 5.2
- CSNK2A2 (casein kinase 2 alpha 2): biochemical pActivity 6.54

Compound: PD243106
